Whipple disease
Mus musculus, Alliance of Genome Resources disease annotations

A chronic systemic infection by a gram-positive bacterium, Tropheryma whippelii, mainly affecting the SMALL INTESTINE but also the JOINTS; CARDIOVASCULAR SYSTEM; and the CENTRAL NERVOUS SYSTEM. The disease is characterized by fat deposits in the INTESTINAL MUCOSA and LYMPH NODES, malabsorption, DIARRHEA with fatty stools, MALNUTRITION, and ARTHRITIS.

Identifier: DOID:8476
Synonyms: intestinal lipodystrophy; Intestinal Lipophagic Granulomatosis; secondary non-tropical sprue; Whipple's disease
Parent terms: is a intestinal disease; is a actinomycosis; is a Malabsorption Syndromes
Evidence codes: IEA electronic annotation

Associated genes (1):
- Cd163 (CD163 antigen): marker via orthology, IEA based on CD163 (Hsa)
